Beta cells, SC-beta cells
Mus musculus, singleCellBase

Subtypes: SC-beta Cells
Papers: Single-Cell Transcriptome Profiling Reveals beta Cell Maturation in Stem Cell-Derived Islets after Transplantation
Tissue: SC-beta cells

Markers, PMID 32846125 (2):
- Nkx6-1 (NK6 homeobox 1)
- Cp (ceruloplasmin)
